Organism: Homo sapiens
Source: Harmonizome dataset Pathway Commons Protein-Protein Interactions
Set type: interacting protein
Association: protein-protein associations from low-throughput or high-throughput protein-protein interaction data
Measurement: association by data aggregation

Genes (235):
DAGLB, PSMD6, ETFA, KRT8, ANP32B, ATP5F1B, SEC23A, DYNC1H1, HSPA8, ACTB, DSP, HDHD5, PGM2, DHX9, GPI, TUBB4B, CLIC1, PSMA7, SSBP1, KRT19, CTTN, HYOU1, IDH1, SLC3A2, TNPO2,
SHMT2, DTD1, KYNU, MOGS, ESYT1, RPS10, HSP90AA1, CDK5, PCK2, NME2, MTHFD1, RPS24, PSMB2, RAB1A, HSP90AB1, GARS1, TUBA3C, RPL18, TMX1, CS, EEF1A2, PHGDH, RUVBL1, AARS1, VCL,
ACTN1, ARHGAP1, RAP2C, HSPA9, ABCF1, APEX1, SF3B1, FASN, PFN1, KRT77, PSMA5, FLNB, RAB7A, PDIA3, LDHA, EIF4A1, ALDOA, RAB10, RPLP0, HEBP2, IQGAP1, HSPA1B, PCBP1, PSMD2, CFL1,
ACLY, IPO7, COPA, PRDX3, WDR1, PFKP, EIF4G3, LGR4, RPL31, GTF3C4, TMED10, PKM, TXN, ARPC4, DCPH1, TUBA1B, TUBB1, PRDX2, PRPF8, TIMM44, JUP, PSMC1, TRAP1, YWHAE, HSPD1,
ATIC, RPS7, KRT10, ACAA1, DDX3X, SYNCRIP, PPP2R2D, NACA, FIS1, CAND1, YBX3, ANP32A, BAG3, RAN, GANAB, INPP4B, PSMC6, NPM1, FLNA, UBE2L3, PRXL2A, RTCB, PYGB, HSPH1, YWHAB,
CUL3, HSP90B1, ANXA2, HSPB1, HADHB, FKBP1A, ALDH5A1, DNM1L, HSPE1, ENO1, GSN, NSDHL, MARK2, GAPDH, PKLR, HNRNPK, RPS2, TUBB3, TRIM28, PRDX6, MDH2, ACTC1, CSE1L, TRIM25, SIN3A,
PRDX1, BZW1, ARF1, TUBB, RPS11, KPNB1, TUBA1A, HADHA, CAD, ACAD9, TUBA1C, EEF2, EZR, GOT1, CNDP2, ASNS, KRT18, RPS14, CLTCL1, RPS16, PLCB3, CRK, XRCC6, YWHAZ, SARS1,
NPEPPS, TPI1, CDC73, PABPC1, PDIA4, MYH10, XPO5, CTSD, YBX1, NHERF1, UGDH, OTUB1, HNRNPA2B1, NME1, VPS45, CDK2, TPM1, PGK1, MED14, ATP2A2, EEF1A1, CLTC, SPTAN1, NIF3L1, PRKAR2A,
IDH2, MCM5, P4HB, OXSR1, HSPA5, VCP, MYH9, CCT7, G6PD, EEF1G, OPA1, PUS1, DHX29, TKT, NUMA1, TUBB2A, PRKDC, COPG1, TAGLN2, ECPAS, HUWE1, ZNFX1, PFKL, RACK1, XRCC5,
SYNE1, ACO2, SEC22B, ACTN4, RPS25, ALDOC, AP3D1, AHNAK, FERMT2, RPS19

Gene set: ABAT
4-aminobutyrate aminotransferase. 4-aminobutyrate aminotransferase (ABAT) is responsible for catabolism of gamma-aminobutyric acid (GABA), an important, mostly inhibitory neurotransmitter in the central nervous system, into succinic semialdehyde. The active enzyme is a homodimer of 50-kD subunits complexed to pyridoxal-5-phosphate. The protein sequence is over 95% similar to the pig protein. GABA is estimated to be present in nearly one-third of human synapses. ABAT in liver and brain is controlled by 2 codominant alleles with a frequency in a Caucasian population of 0.56 and 0.44. The ABAT deficiency phenotype includes psychomotor retardation, hypotonia, hyperreflexia, lethargy, refractory seizures, and EEG abnormalities. Multiple alternatively spliced transcript variants encoding the same protein isoform have been found for this gene. [provided by RefSeq, Jul 2008] (NCBI Entrez Gene Database, 18)
Link: http://www.ncbi.nlm.nih.gov/gene/18
